# regulation of sister chromatid segregation

Organism: Sus scrofa
Source: Gene Ontology annotations
Aspect: biological process
Evidence codes: IBA biological aspect of ancestor; IEA electronic annotation

Any process that modulates the frequency, rate or extent of sister chromatid segregation.

Genes annotated directly (2):
- BUB1B (BUB1 mitotic checkpoint serine/threonine kinase B): involved in, IEA
- RMI2 (RecQ mediated genome instability 2): involved in, IBA; IEA

Further genes annotated to more specific terms (64):
IK, NSMCE2, ANAPC15, ZW10, XRCC3, BUB1, RB1, GEN1, MAPK15, USP44, CUL3, ANAPC5, DYNC1LI1, ZWILCH, UBE2C, MOS, CDC20, FBXO5, CDC6, LOC100739557, KAT5, ANAPC1, ZNF207, BUB3, BIRC5,
PLK1, HASPIN, KLHL22, TTK, LOC100520426, CDC16, HECW2, CDC23, KAT2B, ANAPC4, ZWINT, ANAPC11, LOC100625764, TEX14, LOC110255326, RAD21, AURKB, LOC110255302, CDK1, MAD2L1BP, CENPE, TRIP13, LOC102165761, SPDL1, NUMA1,
PRP4K, SKA3, MAD1L1, LOC100626661, ATM, CDK5RAP2, NDC80, NEK6, BECN1, ANAPC7, CHFR, PRODH2, MAD2L1, SKA1

Identifier: GO:0033045
Parent terms: is a regulation of chromosome organization; is a regulation of chromosome segregation
Regulates: regulates sister chromatid segregation
Child terms with annotated genes: negative regulation of sister chromatid segregation (22); regulation of mitotic sister chromatid segregation (45); metaphase/anaphase transition of cell cycle (2); regulation of metaphase/anaphase transition of cell cycle (56)
